NONHSAG039640
Homo sapiens, miEAA, NPInter precursor

microRNAs (3):
hsa-mir-99a, hsa-mir-98, hsa-mir-99b
